microRNA set: TGF-β1
Species: Mus musculus
Database: miEAA, NPInter mature

microRNAs (1):
- mmu-miR-185-5p
